Set: Loop Of Henle Cells
Species: Homo sapiens
Database: Enrichr library PanglaoDB Augmented 2021
Set type: marker genes of a cell type
Resource: https://panglaodb.se/

Genes (147):
C1R, HSPB8, CD40, EPAS1, FIBIN, SLC12A3, CLEC14A, PRICKLE2, SLCO2A1, LAMA2, SSPN, RIN2, CRYAB, CX3CL1, KDR, SOD3, CDKN1C, PARVA, TMEM47, SORBS2, TEK, ANO1, RNASE1, BGN, LDB2,
THBS1, ADAMTS5, ADGRF5, FSTL1, POSTN, LRRC66, ADGRL4, ARID5A, SLC11A2, IGF1, SEC16B, CLDN8, ROBO4, PLXNA2, COL4A2, DOCK1, COL4A1, DKK3, CXCL12, SYNPO, PHLDB1, CXCL1, GPX3, ANGPTL2, TRPM7,
SPSB1, MXRA5, WLS, MEDAG, C1QTNF5, DEFB1, LIPG, LUM, RNF182, DKK1, CLDN16, LAMB2, PLA2G7, AQP1, TIMP3, CGNL1, IL33, GJA4, NKAIN4, CALCRL, PARVB, SLC14A2, COX4I2, LCN2, EDNRB,
PLPP3, PLSCR4, DCN, SHROOM4, MMRN2, CLDN19, CLCNKA, IGFBP5, APLNR, FRZB, UMOD, ENC1, TNS2, CYYR1, TNNI1, GJA5, ISLR, RGS5, TM4SF1, PPP1R1B, SLC12A1, FABP4, JAG1, COL16A1, COL3A1,
LRP1, CDH11, GEM, ARHGEF10L, FGA, PCSK9, PDGFRA, SERPING1, PTGS2, FMOD, MYL9, C3, ARC, VWF, CLDN10, IGFBP7, NEK6, FMO2, MAOB, COL1A2, C1S, ARVCF, KCNT1, CYP4B1, C1QTNF1,
NRGN, DRAM1, LMOD1, RASL12, TNS1, IRX2, HTRA1, EDNRA, CDH5, GSN, PAMR1, SASH1, CDH6, SMARCD3, SPARCL1, CALD1, DACH1, SH3RF2, PXDC1, FAM114A1, ALDH2, HEY2
